Organism: Homo sapiens
Source: Gene Ontology annotations
Aspect: biological process
Evidence codes: IDA direct assay; IMP mutant phenotype

Genes annotated directly (2):
- ABL1 (ABL proto-oncogene 1, non-receptor tyrosine kinase): acts upstream of or within, IMP PMID:24367707
- PLEK (pleckstrin): involved in, IDA PMID:7782310

GO term: phospholipase C-inhibiting G protein-coupled receptor signaling pathway
A G protein-coupled receptor signaling pathway which proceeds with inhibition of phospholipase C (PLC) activity and a subsequent decrease in the levels of cellular inositol trisphosphate (IP3) and diacylglycerol (DAG).
Identifier: GO:0030845
Synonyms: G-protein-coupled inhibitory pathway of phospholipase C; GPCR signaling pathway coupled to inhibition of phospholipase C activity; GPCR signaling pathway via inhibition of PLC; phospholipase C-inhibiting G-protein coupled receptor signaling pathway; PLC-inhibiting GPCR signaling pathway
Parent terms: is a G protein-coupled receptor signaling pathway
